# protein import

Organism: Mus musculus
Source: Gene Ontology annotations
Aspect: biological process
Evidence codes: IDA direct assay; IEA electronic annotation; IMP mutant phenotype; ISO sequence orthology; ISS sequence or structural similarity

The targeting and directed movement of proteins into a cell or organelle. Not all import involves an initial targeting event.

Genes annotated directly (11):
- Apoe (apolipoprotein E): involved in, ISO
- B4galnt2 (beta-1,4-N-acetyl-galactosaminyl transferase 2): acts upstream of or within, IDA PMID:27561302
- C1qtnf4 (C1q and tumor necrosis factor related protein 4): acts upstream of or within, IMP (has input Tlr4) PMID:33080044
- Chrd (chordin): involved in, IDA (has input Chrd) PMID:15381701
- Clu (clusterin): involved in, ISS; IEA; ISO
- Fkrp (fukutin related protein): acts upstream of or within, IMP PMID:27561302
- Gpihbp1 (GPI-anchored HDL-binding protein 1): involved in, IDA PMID:20620994
- Lrp2 (low density lipoprotein receptor-related protein 2): acts upstream of or within, IMP (occurs in urine; has input Fabp1) PMID:34370295 | involved in, ISO; IEA
- Prf1 (perforin 1 (pore forming protein)): acts upstream of or within, ISO | involved in, IDA PMID:21037563; IEA; ISO
- Snx33 (sorting nexin 33): involved in, IEA; ISO
- Wdr72 (WD repeat domain 72): acts upstream of or within, IMP PMID:35181734

Identifier: GO:0017038
Synonyms: protein uptake
Parent terms: is a protein transport
